GO term: cellular response to vitamin K
Species: Mus musculus
Database: Gene Ontology annotations
Description: Any process that results in a change in state or activity of a cell (in terms of movement, secretion, enzyme production, gene expression, etc.) as a result of a vitamin K stimulus.
Identifier: GO:0071307
Parent terms: is a response to vitamin K; is a cellular response to vitamin; is a cellular response to ketone
Aspect: biological process
Evidence codes: IDA direct assay; IEA electronic annotation; ISO sequence orthology; ISS sequence or structural similarity

Genes annotated directly (2):
- Gas6 (growth arrest specific 6): involved in, ISS; IEA; ISO
- Postn (periostin, osteoblast specific factor): involved in, IDA PMID:18450759; IEA; ISO
